# Mo-molybdopterin cofactor biosynthetic process

Organism: Aspergillus nidulans FGSC A4
Source: Gene Ontology annotations
Aspect: biological process
Evidence codes: IBA biological aspect of ancestor; IEA electronic annotation; IMP mutant phenotype; ISS sequence or structural similarity

The chemical reactions and pathways resulting in the formation of the Mo-molybdopterin cofactor, essential for the catalytic activity of some enzymes. The cofactor consists of a mononuclear molybdenum (Mo) ion coordinated by one or two molybdopterin ligands.

Genes annotated directly (7):
- ANIA_00947 (molybdenum cofactor biosynthesis protein cnxABC): involved in, IBA; IEA
- ANIA_03778 (protein cnxE): involved in, IBA; IEA | acts upstream of or within, IMP PMID:12072459
- ANIA_09038 (molybdopterin molybdotransferase MoeA): involved in, IBA; IEA
- cnxG: involved in, IBA; IEA; ISS
- cnxH: involved in, IEA; ISS
- hxB (protein hxB): involved in, IEA
- uba4: involved in, IEA

Identifier: GO:0006777
Synonyms: Mo-molybdopterin cofactor anabolism; Mo-molybdopterin cofactor biosynthesis; Mo-molybdopterin cofactor formation; Mo-molybdopterin cofactor synthesis; Moco biosynthesis; Moco biosynthetic process
Parent terms: is a Mo-molybdopterin cofactor metabolic process; is a molybdopterin cofactor biosynthetic process
